spindle organization
Bos taurus, Gene Ontology annotations

A process that is carried out at the cellular level which results in the assembly, arrangement of constituent parts, or disassembly of the spindle, the array of microtubules and associated molecules that forms between opposite poles of a eukaryotic cell during DNA segregation and serves to move the duplicated chromosomes apart.

Identifier: GO:0007051
Synonyms: spindle organisation
Parent terms: is a microtubule cytoskeleton organization; is a cell cycle process
Child terms with annotated genes: meiotic spindle organization (12); mitotic spindle organization (60); astral microtubule organization (5); spindle assembly (58); spindle disassembly (3); spindle elongation (8)
Aspect: biological process
Evidence codes: IBA biological aspect of ancestor; IEA electronic annotation; ISS sequence or structural similarity

Genes annotated directly (7):
- RGS14 (regulator of G protein signaling 14): involved in, IBA
- ASPM (assembly factor for spindle microtubules): involved in, IEA; IBA
- AUNIP (aurora kinase A and ninein interacting protein): involved in, ISS; IBA
- TRIM36 (tripartite motif containing 36): involved in, IBA
- KNSTRN (kinetochore localized astrin (SPAG5) binding protein): involved in, IEA; IBA
- KIZ (kizuna centrosomal protein): involved in, IEA; IBA
- NTMT1 (N-terminal Xaa-Pro-Lys N-methyltransferase 1): involved in, IBA; IEA; ISS

Genes annotated directly: involved in, IEA (7):
- SPAG5 (sperm associated antigen 5)
- AURKB (aurora kinase B)
- CHD3 (chromodomain helicase DNA binding protein 3)
- CKAP5 (cytoskeleton associated protein 5)
- CEP72 (centrosomal protein 72)
- KIF11 (kinesin family member 11)
- CENPE (centromere protein E)

Further genes annotated to more specific terms (90):
A0ABI0P0X3 ABRAXAS1 ABRAXAS2 AFG2B ARHGEF10 AURKA BCCIP BIRC5 CCDC61 CCDC69 CENPH CEP126 CEP57 CEP63 CHEK2 CSNK1D DCAF13 DCTN2 DCTN6 DYNC1H1 EFHC1 EML1 GOLGA2 HAUS1 HAUS2
HAUS3 HAUS4 HAUS5 HAUS6 HAUS7 HDAC3 ILK KASH5 KIF27 KIF2A KIF3B KIF3C KIF4A KIFC1 KPNB1 LIMK2 LOC132344360 LSM14A LZTS2 MAP10 MAP1S MAP9 MAPRE1 MAPRE2 MISP
MOS MZT1 NCOR1 NDC80 NEK2 NUDC PCNT PLK1 PLK5 PPP2R1A PRICKLE1 PTGS2 PTPA RACGAP1 RCC1 RHOA SAC3D1 SBDS SEH1L SKA1 SKA2 SKA3 SPAST SPC25 SPICE1
STAG1 STAG2 STIL TACC1 TACC2 TACC3 TBCE TPPP TPX2 TUBG1 TUBG2 TUBGCP3 VCP WASHC5 WRAP73
